associate
Homo sapiens, Harmonizome dataset GeneRIF Biological Term Annotations

Set type: biological term
Association: gene-biological term associations from literature-supported statements describing functions of genes
Measurement: association by literature curation

Genes (578):
TNFRSF1A, CRY1, PARK7, LEPR, TYMS, HMCES, GATA5, HNF1B, HLA-C, PRMT5, CCNA2, FOXO3, APC, TERT, PSRC1, DSG3, UCP1, ADIPOQ, MC4R, TAS1R1, CRYBA1, ABCE1, EGFR, HGF, FCN1,
VCAN, PRDX2, KCNMA1, TNKS, HMOX1, BCR, KIR2DS1, RDX, C1S, TLR4, NUP153, NR2E1, SP3, MYH9, TTR, IQGAP1, KCNMB1, ANO1, IRAK1, CYP11B2, LCT, SLC9A1, XPA, RNF168, CNTNAP1,
FANCD2, YWHAZ, CTCF, IGES, COL1A1, USF1, VCAM1, STAU1, DKK2, NRF1, TP63, CD151, CRY2, ACE, ELAVL1, CKAP4, RAB11FIP2, COL1A2, SFTPB, ASIP, RORA, CFH, TSC22D3, MMP10, PTBP3,
CLEC4M, PLAU, EXOSC10, HLA-DRB1, TRPC4, CRHR1, DEFB1, STRA6, SOS1, SPRY2, AGT, ACTB, GPR50, TGFB1, CXCL8, INCENP, LMTK2, ITGAL, CX3CR1, GSTO1, CHRNA4, NAT8, IL10, GPLD1, CLSPN,
NCAM1, DUP22Q11.2, HDAC1, APH1A, ITGB3, CCL5, PRDX1, RUVBL1, MARCHF8, RPRD1A, SLC6A4, JAK2, LCN2, CATSPER1, KCNE2, RETN, CBFB, B3GNT1, LTA, ANO5, IL4R, B4GALT1, PELI1, CNIH1, TPSAB1,
ADAM33, GRB2, CCNB1, IRAK4, MTNR1B, IGHE, C6orf15, UGT8, NOS2, KRT18, ERCC2, NCF2, SESTD1, AGO2, IFNL3, CYP2D6, DKC1, MLXIP, NEWENTRY, RUNX1, TAF15, LAMC1, ABCA1, DISC1, SDC1,
SP1, LDLR, STAT3, C1R, KMT2E, GPT, STAU2, GSTT1, TMEFF1, PARD6A, STXBP1, SOD1, APOBEC3G, PALB2, APOM, ITGAV, MCHR1, FXYD2, PSENEN, NDUFB6, FASLG, PDCL, ORMDL3, PLAUR, COMT,
NPHS2, USP22, SAP30L, SELPLG, KRT8, GPX1, DIABLO, NEDD4, CYP2C8, PSEN1, ARL8A, SLC40A1, HIF1A, SRSF1, CHGA, ABCC6, SFPQ, TWIST1, MIR27A, TARDBP, ACSL5, NCSTN, HDAC6, ENO1, FLT3,
TGFB1I1, ERAP1, SAP130, PPP2CA, TRAF2, CMA1, SLC19A1, TP73, PGF, PPP2R1A, NR4A1, PTGS2, GHR, HSPA5, MSN, FGF21, TBXA2R, TRAF6, ABL2, DDX4, IGHV4-39, DAPK1, AHSG, APBA3, MLX,
POLR1G, DCAF1, IL12B, BIRC5, TARBP2, AGO1, PLA2G7, XRCC5, NFKBIZ, RARA, UBE2I, MARCKS, FCGR2B, TPM4, CARD11, DKK1, IL13, MMP21, FAS, IL1A, APOL1, HNF1A, ESR1, ITGB1, RAB21,
GGCX, AKAP9, PLA2G6, PRL, LRRC7, TOMM40, CLNS1A, LPIN1, CXCL12, SLIT3, PSMA7, RNASEL, KMT5A, FCRLB, MSMB, SEMG1, CDCA8, TRPC5, TIMP2, HDAC4, SPI1, SLC2A10, IKBKB, ARL8B, DLG4,
TIPIN, APP, NFKB2, NFE2L2, MDM2, TCF3, IGF1R, VIM, FXYD1, HERPUD1, GNAS, PARD3, WWC1, MMP3, HSPG2, HTR1B, KIT, BRCA1, GSTO2, PRKN, IGFBP3, MASP2, MYC, MED14, NKX2-5,
OXTR, OXT, PIK3CA, SRD5A2, ALYREF, PCSK9, IL6, MS4A1, CDK2, NPAS2, MBL2, RGS2, KIR3DS1, CD5, MMP9, HEPH, ABCC9, RIGI, CACNA1I, HAVCR1, IGF2BP2, SRC, FN1, FLOT1, COMMD1,
C4B, KDM1A, SMARCA5, DAXX, SAP30, SNCA, ANKRD55, ABL1, LAIR2, CYP1A1, C1QB, ITGAM, GRK6, SETD6, KIR2DS3, CTSB, NQO1, MMP13, MYCN, HTR2A, HCFC1, CD209, RBP4, NOS3, ADCY7,
TGFBR1, UCHL1, NR2E3, STUB1, FANCI, IFNE, CATSPER2, TAAR6, HFE, NFKBIA, LRRK2, E2F1, PTPRJ, NR2F6, CHST9, SFTPA1, SMC3, HPSE, MICB, MYO5B, ANG, MYH11, BMI1, CDH1, FTO,
BRD3, BCAP31, CRP, BACE1, CXCR4, NR1D1, PON1, BCL9, FGF2, IFIH1, MMP8, BTRC, DAB2IP, MR1, SCNN1G, VWF, BRD2, DRD2, IFNL1, BDNF, VDAC1, URGCP, KIR3DL1, NAT8B, CDON,
PTPN11, SFTPD, PPARG, DUX4L1, BAG3, NR2F2, CASP8, KDM4A, LAT, FOS, CCL2, IRF5, CCR5, MAP2K6, GRB14, KIR2DS2, MGAT5, RPRD1B, SOST, GAD2, CYTH1, NR2F1, NDE1, AKR1B1, NBAS,
NMU, LIN28B, SYK, APOE, FSHR, CLPTM1L, LSM11, FCGR3A, SPTBN2, APOA1, TP53, VDR, GBF1, IL18, DBH, CACNA1A, TRAF3, ATM, DRD1, CD81, CYP3A5, KLF14, C1QC, ITGA3, TRPV4,
OGG1, FMR1, TCF7L2, MIR224, PDE4D, ETV5, IRS1, BNIP3, RASGRF1, OGT, GGNBP1, DZIP1, HDAC2, PTGES2, CDKN1B, PRKRA, FXR1, PPARGC1A, PINK1, AZIN2, CD9, RACK1, GSTM1, FLOT2, ATR,
XPC, KIF23, XRCC6, TMPO, CDC14B, PPARA, SPTA1, PAK2, MEP1B, MARCHF4, VEGFA, KCNQ1, CD14, TNFSF11, CLDN14, CCR9, KCNE1, RP1, CIB1, CCNL1, IL1RAP, TIMELESS, THBS1, SPTB, XRCC1,
DDB1, LEP, SHC1, MAOA, HDAC5, BIRC2, KPNB1, GDF5, RNU1-4, NOD2, ALK, LSM10, MS4A2, TYR, CTNNB1, UMOD, ABCB1, ACTN1, HLA-DQB1, PITX2, NPM1, SPP1, PEBP1, SOX2, NLRP12,
NUCB2, EZR, C1QA, TNF, PROC, MTHFR, CLU, KLRC4, GSTP1, DDX21, PKP2, ADRB3, ADRB2, PRLR, DICER1, C4A, CD28, NNMT, RASGRF2, AGTR1, PCNA, ADRA2A, EPB41L3, MMP2, ITLN1,
MMP28, NME1, HLA-B, SCN3B, MAPT, MICA, RB1, CD44, TGFBR2, KPNA1, DLG3, PDE4B, STXBP3, PKM, CAMSAP2, HMBOX1, PRKG1, DNMT3A, PYGO1, AGAP1, MET, SPTBN1, ERBB2, CDC14A, SRSF3,
LTBR, SIN3B, BRCA2
